# negative regulation of transposition

Organism: Homo sapiens
Source: Harmonizome dataset GO Biological Process Annotations 2015
Set type: biological process

Any process that decreases the frequency, rate or extent of transposition. Transposition results in the movement of discrete segments of DNA between nonhomologous sites. (Gene Ontology, GO_0010529)

Genes (7):
ZNF91, ZNF93, APOBEC3G, APOBEC3H, APOBEC3B, APOBEC3C, APOBEC3F

Link: http://amigo.geneontology.org/amigo/term/GO:0010529
